Organism: Dictyostelium discoideum
Source: Gene Ontology annotations
Aspect: molecular function
Evidence codes: IBA biological aspect of ancestor

Genes annotated directly (2):
- DDB_G0271054 (hypothetical protein): enables, IBA
- DDB_G0292194 (hypothetical protein): enables, IBA

Further genes annotated to more specific terms (39):
acbA cpiA cpiB cpiC cpras2 DDB_G0268786 DDB_G0269462 DDB_G0269608 DDB_G0270118 DDB_G0271728 DDB_G0272420 DDB_G0272530 DDB_G0274505 DDB_G0274699 DDB_G0282851 DDB_G0283571 DDB_G0284479 DDB_G0284549 DDB_G0284587 DDB_G0286375 DDB_G0287427 DDB_G0287873 DDB_G0288913 DDB_G0289243 DDB_G0293190
dpiA gefA ndrC p2xA pdeD pdeE pdiA pikA pikB pkaC pkaR psmF1 rasD rmp

GO term: molecular function inhibitor activity
A molecular function regulator that inhibits or decreases the activity of its target via non-covalent binding that does not result in covalent modification to the target.
Identifier: GO:0140678
Parent terms: is a molecular function regulator activity
Child terms with annotated genes: enzyme inhibitor activity (33); signaling receptor inhibitor activity (3); ATPase inhibitor activity (1); transcription regulator inhibitor activity (2)
